# GO0033628 regulation of cell adhesion mediated by integrin

Organism: Mus musculus
Source: miEAA, miRWalk GO mature

microRNAs (6):
mmu-miR-149-5p mmu-miR-17-5p mmu-miR-181a-5p mmu-miR-34b-5p mmu-miR-425-5p mmu-miR-541-5p
